Laevulinic Acid
Homo sapiens, Probes & Drugs

Targets (9):
- CALM3 (calmodulin 3): agonist
- CALM1 (calmodulin 1): agonist
- F9 (coagulation factor IX): inhibitor; covalent
- ALAD (aminolevulinate dehydratase): inhibitor
- CALB2 (calbindin 2): agonist
- SLC15A2 (solute carrier family 15 member 2): cellular pActivity 3.64
- CASQ1 (calsequestrin 1): agonist
- LMNA (lamin A/C): biochemical pActivity 4.95
- CALM2 (calmodulin 2): agonist
